blood platelet
Sus scrofa, TISSUES (Jensen lab), knowledge channel; confidence from 1 to 5

A minute, nonnucleated, disklike cytoplasmic body found in the blood plasma of mammals that is derived from a megakaryocyte and functions to promote blood clotting.

Identifier: BTO:0000132
Parent terms: part of blood plasma
Aspect: BrendaTissueOBO

Genes annotated directly (1):
- PPBP (pro-platelet basic protein): confidence 4, UniProtKB-RC
